Organism: Danio rerio
Source: FishEnrichr library GO Biological Process GeneRIF
Set type: genes linked to the term through PubMed papers that mention both

Genes (17):
192346, cemip2, crip2, fgf3, fgf8a, gja1b, hapln1a, has2, hmmr, igf2bp1, med10, nppa, nppb, sema3d, shha, tbx2b, vegfaa

Set: hyaluronan catabolic process (GO:0030214)
